Gene list: PPP2R5E
Organism: Homo sapiens
Source: Harmonizome dataset MSigDB Cancer Gene Co-expression Modules
Set type: co-expressed gene
Association: gene-gene associations by co-expression of genes across collections of microarray samples
Measurement: gene expression by microarray or RNA-seq
protein phosphatase 2, regulatory subunit B', epsilon isoform. The protein encoded by this gene belongs to the phosphatase 2A regulatory subunit B family. Protein phosphatase 2A is one of the four major Ser/Thr phosphatases, and it is implicated in the negative control of cell growth and division. It consists of a common heteromeric core enzyme, which is composed of a catalytic subunit and a constant regulatory subunit, that associates with a variety of regulatory subunits. The B regulatory subunit might modulate substrate selectivity and catalytic activity. This gene encodes an epsilon isoform of the regulatory subunit B56 subfamily. Multiple transcript variants encoding several different isoforms have been found for this gene. [provided by RefSeq, Aug 2013] (NCBI Entrez Gene Database, 5529)
Link: http://www.broadinstitute.org/gsea/msigdb/cards/MORF_PPP2R5E

Genes (82):
PPP2R5E, CAPZB, FBXW11, RAB11A, MYL12B, METAP1, MEA1, SCRIB, CENPB, COIL, ZFTRAF1, ATP6V0D1, TBPL1, NFATC2IP, PSMD10, SEC22B, EIF2B2, HACL2, UFD1, POLR3C, PDCD10, CDK8, EIF2S1, SLC10A3, SP3,
RAE1, UBXN4, SNX4, SHMT1, ARCN1, PIGF, PSEN1, RPRD2, RALB, PRPSAP1, DUSP11, DNPEP, ORC5, FAF2, MTFR1, BAG1, MRPL28, FMR1, TPR, SPCS2, METTL18, ATXN2, SSR1, ZZZ3, PRPF4,
NUBP1, FOXK2, PSMA5, SNAPC5, SMNDC1, XPA, NUP88, PSMB6, RAF1, PSMC2, CPSF4, ZNHIT3, ZNHIT1, SDHC, HTATSF1, RAB1A, IK, SNX1, TOR1AIP1, PEX11B, NKRF, DPM1, CLN3, TAF9, PARG,
BLOC1S1, STXBP3, RAC1, CUX1, PRPF18, SMAD2, ZNF410
